Clorgiline
Homo sapiens, DSigDB

Evidence: ChEMBL activity

Targets (5):
- CYP1A2 (cytochrome P450 family 1 subfamily A member 2): AC50 158.49 nM; AC50 630.96 nM
- CYP2D6 (cytochrome P450 family 2 subfamily D member 6 (gene/pseudogene)): AC50 1995.26 nM; AC50 398.11 nM; Potency 398.1 nM; Potency 1995.3 nM
- TSHR (thyroid stimulating hormone receptor): Potency 10000.0 nM
- MAOA (monoamine oxidase A)
- CYP2C19 (cytochrome P450 family 2 subfamily C member 19): Potency 2511.9 nM; AC50 2511.89 nM; AC50 5011.87 nM; Potency 5011.9 nM
